Organism: Homo sapiens
Source: Harmonizome dataset GeneRIF Biological Term Annotations
Set type: biological term
Association: gene-biological term associations from literature-supported statements describing functions of genes
Measurement: association by literature curation

Genes (33):
- IL5 (interleukin 5)
- TLR2 (toll like receptor 2)
- DUSP1 (dual specificity phosphatase 1)
- BPIFA1 (BPI fold containing family A member 1)
- ABCC1 (ATP binding cassette subfamily C member 1 (ABCC1 blood group))
- ORMDL3 (ORMDL sphingolipid biosynthesis regulator 3)
- DPP4 (dipeptidyl peptidase 4)
- DCAF4 (DDB1 and CUL4 associated factor 4)
- MARVELD2 (MARVEL domain containing 2)
- PTAFR (platelet activating factor receptor)
- TLR4 (toll like receptor 4)
- POSTN (periostin)
- TRPA1 (transient receptor potential cation channel subfamily A member 1)
- IFNG (interferon gamma)
- LEP (leptin)
- ALDH2 (aldehyde dehydrogenase 2 family member)
- ARG2 (arginase 2)
- IL13 (interleukin 13)
- CYP3A5 (cytochrome P450 family 3 subfamily A member 5)
- CYP3A7 (cytochrome P450 family 3 subfamily A member 7)
- GLCCI1 (glucocorticoid induced 1)
- CYP3A4 (cytochrome P450 family 3 subfamily A member 4)
- TGFB1 (transforming growth factor beta 1)
- MARCO (macrophage receptor with collagenous structure)
- CAMP (cathelicidin antimicrobial peptide)
- ADRB2 (adrenoceptor beta 2)
- ZNF432 (zinc finger protein 432)
- CRHR1 (corticotropin releasing hormone receptor 1)
- IFNB1 (interferon beta 1)
- SFTPD (surfactant protein D)
- GSTM1 (glutathione S-transferase mu 1)
- CXCL8 (C-X-C motif chemokine ligand 8)
- ARG1 (arginase 1)

Gene list: inhaled
